# 18337559-TableS1

Organism: Homo sapiens
Source: Harmonizome dataset GeneSigDB Published Gene Signatures
Set type: PubMedID
Association: gene-PubMedID associations by PubMedID of publication reporting gene signature
Measurement: association by data aggregation

Genes (86):
ABCB9, AGRN, ALOX5, ANKRA2, ANLN, APP, ARAP1, ARHGAP25, ASPM, B3GALNT1, BRCA1, BTG2, C11orf96, C18orf54, C5orf34, CCDC152, CCNE2, CD302, CDC25A, CDCA2, CDCA7, CEP55, COPG1, CYB5D2, DCUN1D4,
DEPDC1, DLC1, DORIP1, ECHDC2, ENPP4, ERI1, FAM111B, FANCI, FRMD8, FXYD5, GAA, HDLBP, HFE, HIGD2A, IFIT5, INTS7, KCNS3, KIF2C, KLHL24, L3MBTL4, LAPTM4B, LDLRAD4, MACO1, MAN1C1, MCC,
MEIS1, MKNK2, NADSYN1, NCKAP1, NEAT1, NEIL3, NOTCH1, OPN3, OSBPL10, PHLDB1, PYGL, RAB1A, RIF1, RIT1, RTN2, S100A4, SAT2, SESN1, SGO2, SIDT1, SLAMF7, SLC4A7, SPRED1, STAT3, STT3B,
SUV39H2, TM7SF2, TNFRSF10B, TP53, TRIM13, TRIM22, TUBA1A, UNC93B2, WNT16, ZMAT3, ZNF600

Study: PMID:18337559
Link: http://genesigdb.org/genesigdb/signaturedetail.jsp?signatureId=18337559-TableS1
